Organism: Mus musculus
Source: miEAA, miRTarBase mature

microRNAs (15):
mmu-miR-105, mmu-miR-150-5p, mmu-miR-1971, mmu-miR-1981-5p, mmu-miR-291a-3p, mmu-miR-294-3p, mmu-miR-295-3p, mmu-miR-302a-3p, mmu-miR-302b-3p, mmu-miR-302d-3p, mmu-miR-30e-5p, mmu-miR-3110-5p, mmu-miR-425-5p, mmu-miR-5125, mmu-miR-5127

microRNA set: Kif5b
